Compound: Lysergic Acid Diethylamide
Species: Homo sapiens
Database: Probes & Drugs

Targets (18):
- DRD2 (dopamine receptor D2): biochemical pActivity 6.92; cellular pActivity 6.9
- ADRB2 (adrenoceptor beta 2): biochemical pActivity 6.13
- ADRB1 (adrenoceptor beta 1): biochemical pActivity 6.85
- HTR2A (5-hydroxytryptamine receptor 2A): agonist, inhibitor; biochemical pActivity 9.4; cellular pActivity 8.34
- HTR2C (5-hydroxytryptamine receptor 2C): agonist; biochemical pActivity 8.4; cellular pActivity 7.79
- DRD4 (dopamine receptor D4): biochemical pActivity 7.25
- DRD3 (dopamine receptor D3): biochemical pActivity 7.57
- DRD1 (dopamine receptor D1): biochemical pActivity 6.75
- HTR2B (5-hydroxytryptamine receptor 2B): biased agonist, agonist; biochemical pActivity 8.56
- HTR1E (5-hydroxytryptamine receptor 1E): biochemical pActivity 7.03
- DRD5 (dopamine receptor D5): biochemical pActivity 6.47
- HTR5A (5-hydroxytryptamine receptor 5A): biochemical pActivity 8.05
- HRH1 (histamine receptor H1): biochemical pActivity 5.81
- HTR7 (5-hydroxytryptamine receptor 7): agonist; biochemical pActivity 8.55
- HTR6 (5-hydroxytryptamine receptor 6): agonist; biochemical pActivity 8.55; cellular pActivity 8.2
- HTR1B (5-hydroxytryptamine receptor 1B)
- HTR1A (5-hydroxytryptamine receptor 1A): agonist, inhibitor; biochemical pActivity 9.0; cellular pActivity 8.9
- HTR1D (5-hydroxytryptamine receptor 1D): biochemical pActivity 8.41
